M15.117
Homo sapiens, BloodGen3 blood transcription modules

Module aggregate: A25
Method: co-expression across 16 blood transcriptome conditions

Genes (16):
- RBM4 (RNA binding motif protein 4)
- VOPP1 (VOPP1 WW domain binding protein)
- IDH1 (isocitrate dehydrogenase (NADP(+)) 1)
- SIRT7 (sirtuin 7)
- LOC653450
- CRLF3 (cytokine receptor like factor 3)
- HDGF2
- BTN3A2 (butyrophilin subfamily 3 member A2)
- NGRN (neugrin, neurite outgrowth associated)
- PPFIA1 (PPFI scaffold protein A1)
- LOC147804
- LOC401238
- MAPKAP1 (MAPK associated protein 1)
- KMT2C (lysine methyltransferase 2C)
- RNF135 (ring finger protein 135)
- NDRG3 (NDRG family member 3)
